Organism: Rattus norvegicus
Source: Rat Genome Database, Mammalian Phenotype annotations

Genes whose perturbation gives this phenotype (1):
- Cd36 (CD36 molecule): PMID:11175782; PMID:14640889

Phenotype: decreased circulating free fatty acids level
lower than normal levels of the fatty acids which occur in plasma as a result of lipolysis in adipose tissue or when plasma triacylglycerols are taken into tissues
Identifier: MP:0002702
Synonyms: decreased circulating free fatty acid level; decreased circulating non-esterified fatty acids level; decreased FFA level; decreased UFA level; decreased unesterified fatty acids level; reduced circulating free fatty acid level
Parent terms: is a abnormal circulating free fatty acids level; is a decreased fatty acids level
